Compound: GSK2289044
Species: Homo sapiens
Database: Probes & Drugs

Targets (5):
- PIK3CA (phosphatidylinositol-4,5-bisphosphate 3-kinase catalytic subunit alpha): biochemical pActivity 6.0
- HSP90B1 (heat shock protein 90 beta family member 1): inhibitor; biochemical pActivity 6.95
- PIK3CD (phosphatidylinositol-4,5-bisphosphate 3-kinase catalytic subunit delta): biochemical pActivity 7.7
- PIK3CG (phosphatidylinositol-4,5-bisphosphate 3-kinase catalytic subunit gamma): biochemical pActivity 5.5
- PIK3CB (phosphatidylinositol-4,5-bisphosphate 3-kinase catalytic subunit beta): inhibitor; biochemical pActivity 7.8; cellular pActivity 7.05
